Organism: Homo sapiens
Source: Enrichr library ARCHS4 TFs Coexp
Set type: genes whose expression correlates most with the named gene across public RNA-seq samples
Resource: http://amp.pharm.mssm.edu/archs4

Genes (299):
ABCD1, ABCF2, ACOT9, ACSS2, ACY1, ADRM1, AIFM2, ALAS1, ALDOA, ALG3, ANPEP, ANXA11, ANXA5, ANXA7, ARF1, ATP6V0B, ATP6V0D1, ATP6V0E1, AUP1, BAK1, BANF1, BCAP31, BCKDK, BOLA2, BRMS1,
BTNL3, C11orf24, C19orf47, CANT1, CAPZB, CASP7, CCDC137, CCDC86, CCT7, CD63, CDA, CEACAM1, CHCHD4, CIAPIN1, CIB1, CISD3, CLDN7, CLIC1, CLRN3, COA4, COASY, COLGALT1, COPS6, COTL1, CSNK2B,
CTDSP1, CYB561D1, CYB5B, CYBC1, DAP3, DDOST, DDX39A, DLD, DRG1, DUS1L, EBP, ECHS1, EFHD2, EIF2S1, EIF3G, EIF3I, EIF4EBP1, EIF5A, EIF6, ELOVL1, EMG1, ENO1, EPS8L3, ERAL1, ESRRA,
FABP1, FASTK, FKBP1A, FTL, GALE, GALM, GATC, GBA1, GFUS, GLMP, GLRX, GMPPB, GNPDA1, GOSR2, GPA33, GPR108, GPS1, GRB2, GRN, GRPEL1, GSS, GSTO1, GTF2H2C_2, GTPBP4, HARS1,
HDAC1, HIGD1A, HM13, HNRNPF, HSPA8P9, HTATIP2, IDH3G, IFNGR1, IFNGR2, IFRD2, IKBKB, IL13, IL4, IL5, ITGB2, JMJD4, JOSD2, KIAA2013, KRT20, KRT8P36, KRT8P37, LASP1, LGALS4, LPCAT3, LSM10,
LSM12, LTAP1, LYPLA2, MAD2L1BP, MANF, MAPK13, MATK, MDH2, MEA1, MGAT1, MGST2, MIF4GD, MRPL11, MRPL12, MRPL14, MRPL17, MRPL24, MRPL36, MRPS15, MRPS17, MRPS18A, MRPS7, MRTO4, MSRB1, MTNAP1,
MVP, MYD88, MYDGF, NADK, NAXE, NDUFS2, NELFE, NHEJ1, NME1, NME2, NMNAT3, NOLC1, NOP16, NOP2, NUDT22, NUP37, NUTF2, OAZ1, OSTC, PA2G4, PAK1IP1, PARK7, PCK2, PEF1, PHB1,
PHLDA2, PLP2, PNP, POLD4, POLR2E, POMP, PPIA, PPIB, PPIC, PPIF, PRDX3, PRELID1, PRELID3B, PRICKLE4, PRKCD, PRR13, PRR15L, PRSS46P, PSMA3, PSMA5, PSMB2, PSMB5, PSMB6, PSMB7, PSMC2,
PSMD11, PSMD13, PSMD8, PSME3, PTGER1, PXN, RAB1B, RAB5C, RAB5IF, RAB8A, RABIF, RAD23A, RER1, RHOA, RHOC, RNASEK, RNASEK-C17orf49, RNF121, RNF167, RNPEPL1, RP11-1275J23.3, RP11-468E2.1, RP3-461F17.3, RPN1, RPS6KA1,
RRP9, RTF2, S100A10, S100A11, SCAMP2, SCAMP3, SCO2, SDCBP2, SDHAF2, SDHD, SECTM1, SELENOF, SELENOT, SEPHS2, SF3B4, SH2B3, SHMT2, SLC25A11, SLC25A5, SLC35B1, SLC39A4, SNRPC, SNU13, SNX11, SPCS1,
SPR, SQOR, SSR2, STX10, STXBP2, SUCLG2, SUMO2P3, SYNGR2, SZRD1, TAF7L, TAGLN2, TALDO1, TCF19, TCIRG1, TDP2, TIMM17A, TIMM8A, TMEM109, TMEM120A, TMEM176B, TMEM179B, TMEM54, TNFRSF1A, TOMM22, TOMM34,
TPI1, TPM3, TRAJ6, TRAV8-2, TRBV4-2, TRIM21, TRIM26, TSR2, TTC4, TUBG1, TUFM, TWF2, TXN, UQCRC1, UROD, USB1, USP39, VASP, VDAC1, WAS, YIF1A, ZBTB2, ZBTB7B, ZDHHC12

Gene set: MLX human tf ARCHS4 coexpression
